Disease: Multiple Pterygium Syndrome, Lethal Type
Species: Rattus norvegicus
Database: Rat Genome Database disease ontology annotations
Identifier: DOID:9005962
Synonyms: lethal multiple pterygium syndrome; LMPS
Parent terms: is a contractures, pterygia, and spondylocarpotarsal fusion syndrome; is a arthrogryposis multiplex congenita; is a Fetal Diseases
Evidence codes: ISO sequence orthology

Genes annotated directly (3):
- Chrna1 (cholinergic receptor nicotinic alpha 1 subunit): ISO from OMIM; ISO from ClinVar PMID:10195214
- Chrng (cholinergic receptor nicotinic gamma subunit): ISO from OMIM; ISO from ClinVar PMID:16199547
- Chrnd (cholinergic receptor nicotinic delta subunit): ISO from OMIM; ISO from ClinVar PMID:11435464
